Set: FLI1
Species: Homo sapiens
Database: Harmonizome dataset Pathway Commons Protein-Protein Interactions
Description: Fli-1 proto-oncogene, ETS transcription factor. This gene encodes a transcription factor containing an ETS DNA-binding domain. The gene can undergo a t(11;22)(q24;q12) translocation with the Ewing sarcoma gene on chromosome 22, which results in a fusion gene that is present in the majority of Ewing sarcoma cases. An acute lymphoblastic leukemia-associated t(4;11)(q21;q23) translocation involving this gene has also been identified. Alternative splicing results in multiple transcript variants. [provided by RefSeq, Aug 2012] (NCBI Entrez Gene Database, 2313)
Link: http://www.ncbi.nlm.nih.gov/gene/2313
Set type: interacting protein
Association: protein-protein associations from low-throughput or high-throughput protein-protein interaction data
Measurement: association by data aggregation

Genes (28):
BRCA1, ELK1, ERG, ETS1, ETV6, EWSR1, FMNL1, GATA1, KLF1, MAPK1, MAPK15, MAPK3, MAPK6, MAPK7, MAPK8, PIAS1, PIAS2, PRKCD, SMAD3, SMAD9, SNRPC, SP100, SRF, SUMO1, TDP2,
TGFBR2, UBC, UBE2I
